Relations of Homo sapiens SDCCAG8 in MSigDB transcription factor motif sets, through Pathway Commons

SDCCAG8 has its expression controlled by EBF2; EGR1; ELF2; ETS2; LEF1; MAZ; NF1; NR1H3; NRF1; PAX2; PBX1; POU2F1; SOX9; SP1; TFDP1.